Organism: Homo sapiens
Source: Harmonizome dataset GeneRIF Biological Term Annotations
Set type: biological term
Association: gene-biological term associations from literature-supported statements describing functions of genes
Measurement: association by literature curation

Genes (97):
MIR29A, IFT80, FBN1, MIF, RUNX2, TGFB1, MMP8, ESR2, ACE, ADRB2, HTR2A, MMP9, CALM1, ROCK1, EVC2, NPPB, NTM, MYH11, HTR1B, CRP, PRKG1, DYNC2I2, CXCL10, CXCL11, SRA1,
NRG1, WWTR1, IL2, RTN4, SERPINF1, CXCR3, S100B, SSTR2, FGF2, ESR1, TIMP2, SMAD3, TP53, MAT2A, REG1A, LIMK1, STAT3, AGT, SMAD4, HSPA4, DSTN, MIR29B2, IFT172, ALDH1A1, MIR29B1,
TGFB2, NOS3, HMGB1, MMP1, TNNI2, CFL1, TNFSF10, IL1B, IL10, PTCH1, KL, HSPB1, MMP3, FGF23, PRKCB, CXCL9, MLH1, SCGB1A1, CHRNA3, IFNG, CAMTA1, APOE, FHL1, S100A12, EVC,
SPP1, OGG1, PON1, PIM1, MMP2, SDHC, IL6, LEP, CCN2, NFE2L2, NOTCH1, TGFBR2, DYNC2H1, MFAP5, FN1, ACTA2, RHOA, SSTR5, ANO1, SMAD2, TGFBR1, ELN

Set: thoracic
